# THERAPEUTIC STEROID HORMONE

Organism: Homo sapiens
Source: DGIdb

Targets (8):
- CD9 (CD9 molecule): NCI
- GTF2B (general transcription factor IIB): NCI
- MIR125B2 (microRNA 125b-2): NCI
- NOS2 (nitric oxide synthase 2): NCI
- PHB2 (prohibitin 2): NCI
- SNAP25 (synaptosome associated protein 25): NCI
- SRY (sex determining region Y): NCI
- TOB1 (transducer of ERBB2, 1): NCI
